Organism: Arabidopsis thaliana
Source: Gene Ontology annotations
Aspect: biological process
Evidence codes: IBA biological aspect of ancestor

Genes annotated directly: involved in, IBA (4):
AT1G80500 TRS120 AT2G20930 CLUB

GO term: early endosome to Golgi transport
The directed movement of substances from early endosomes to the Golgi.
Identifier: GO:0034498
Synonyms: PGE to Golgi transport; post-Golgi endosome to Golgi transport
Parent terms: is a retrograde transport, endosome to Golgi; is a Golgi vesicle transport
